Organism: Homo sapiens
Source: Enrichr library DisGeNET
Set type: genes associated with a disease
Resource: https://www.disgenet.org

Genes (50):
DKK3, SEMA6A, IGF1, PCBP2, TNIP2, RIGI, HDAC6, MAP3K8, TNF, OCA2, LAMC2, ROBO3, NGFR, BCL2, GFAP, IRF3, IL6, HSPA8, HPSE, ERVK-20, SLC3A2, ERVW-1, IL1A, TLR3, STAT1,
DIRAS1, DNLZ, GAST, RPS15, CREBBP, GALNS, RECQL4, ICAM1, IFNA1, CCL5, ENOSF1, SOAT1, ERVK-6, EPHB6, PLAAT4, MECP2, SLC26A3, SARS1, CXCL10, IGHA1, PAGR1, IFNA13, KPNA4, CSF2, EGFLAM

Gene set: Rabies (disorder)
